# positive regulation of RNA export from nucleus

Organism: Xenopus tropicalis
Source: Gene Ontology annotations
Aspect: biological process
Evidence codes: ISS sequence or structural similarity

Any process that activates or increases the frequency, rate or extent of directed movement of RNA from the nucleus into the cytoplasm.

Genes annotated directly (1):
- ncbp2 (nuclear cap binding protein subunit 2): acts upstream of or within, ISS

Identifier: GO:0046833
Synonyms: positive regulation of RNA export from cell nucleus; positive regulation of RNA export out of nucleus; positive regulation of RNA transport from nucleus to cytoplasm; positive regulation of RNA-nucleus export; up regulation of RNA export from nucleus; up-regulation of RNA export from nucleus
Parent terms: is a positive regulation of nucleobase-containing compound transport; is a positive regulation of nucleocytoplasmic transport; is a regulation of RNA export from nucleus
Regulates: positively regulates RNA export from nucleus
